GOBP_CALCIUM_ION_TRANSMEMBRANE_IMPORT_INTO_CYTOSOL
Mus musculus, MSigDB 2026.2.Mm, GO biological process

calcium ion transmembrane import into cytosol

Exact source: GO:0097553

Members (191):
Trpv1, Agtr1a, Bcl2, Slc8a1, Trpv6, Plcl1, Plcl2, Flna, Trpc3, Cacna2d1, Cav1, F2r, Dmd, Fyn, Grin1, Aplnr, Ednra, Oga, Ero1a, Grm6, Ryr3, Tmem65, Trpv5, Calca, Cherp,
Gp1bb, Ddit3, Cacna1i, Slc8a2, Plcg2, Ngf, Ryr1, Ptgdr2, Gsto1, Cxcl9, Bmp4, Tmem38a, Dhrs7c, Ptpn6, Ntsr1, Cxcr3, Ccn2, Ccl19, Thy1, Prkd1, Trpv2, Gp5, Lhcgr, Pde4d, Pdpk1,
Prnp, Slc24a2, Ccl21b, Adcyap1r1, Cacna1e, Selenon, Jsrp1, Ryr2, Tmem38b, Trpv3, Gp1ba, Trpm1, Letm1, P2rx1, Ppp3ca, Coro1a, Kcnk16, Casq1, Trpa1, Cacna1d, Plce1, Grin2a, Ppp3r1, Ghitm, Hrc,
Ms4a2, P2ry6, Glp1r, Grin2b, Adrb1, Calm2, Grin2d, Itgav, Asph, Plch2, Ppp3cb, Htr2c, Calm1, Tmbim6, Gp9, Npsr1, Calm3, Cacna1g, Tgfb1, Tgfb2, Trdn, Sri, Camk2d, F2, P2rx7,
Itpr1, Pln, Plcg1, Tpcn2, Ppp3cc, Gpr39, Nol3, Itgb3, Casq2, Htr2b, Plch1, Ubash3b, Abl1, Cd4, Slc8a3, Prkce, Cacna1b, Gper1, Mettl21c, Slc8b1, Fcrl5, Slc24a4, Ibtk, Itpr2, Adrb2,
Ccl3, Fgf2, Cacna1a, Trpv4, Fkbp1a, Drd2, Ffar1, Chd7, Ccr5, Trpm2, Fkbp1b, Gstm7, Plcb2, Pml, Cemip, Ptprc, Cacna1f, Snca, Drd1, Atg5, Epo, Bdkrb1, Itpr3, Pkd2, Bak1,
Plcb1, Xcl1, Lyn, Cacna1s, Grin2c, Lck, Cxcl10, P2rx4, P2rx5, Ms4a1, Htr2a, Akap6, Il13, Bax, Jph3, Cd19, Fasl, Mcoln1, Diaph1, Cacna1c, Ppp3r2, Cyba, Lime1, Ccl21a, Ptk2b,
Plcb3, Cacnb3, Capn3, Calml3, Clec4b1, Trpc1, Xcr1, Cx3cl1, Ccr7, Ank2, Akap5, Pawr, Gimap5, Kcnn4, F2rl3, Gimap3
